# bidirectional circling

Organism: Mus musculus (genes given as human orthologs)
Source: Harmonizome dataset MPO Gene-Phenotype Associations
Set type: phenotype
Association: gene-phenotype associations from phenotyping studies of knockout mice
Measurement: association by various assays depending on phenotype

circling behavior exhibited in both clockwise and counterclockwise directions (Mammalian Phenotype Ontology, MP_0001395)

Genes (22):
CDH23 CHD7 CLIC5 CYCS ESPN FIGN GRXCR1 KCNQ1 LHFPL5 LMX1A LOC102723475 LRTOMT MYO6 NR4A3 PCDH15 SOBP SOX2 TBX1 TBX10 TMIE USH1G ZEB1

Link: http://www.informatics.jax.org/searches/Phat.cgi?id=MP:0001395
